Transcription factor: ZSCAN5B (zinc finger and SCAN domain containing 5B)
Species: Homo sapiens
Database: ChEA3 tissue library, prostate
Content: genes co-expressed with the factor in samples of this tissue

Co-expressed genes (300):
OR8D1, FMR1NB, OR52E4, OR52Q1P, UBE3AP2, PNMA5, RBM20, OR8B8, MTATP6P31, OR52E7P, SPATA31C2, OR8B3, NFYAP1, RFX6, STS, OR8B12, RP11-345K9.3, QRSL1P1, OR52E8, OR52B5P, OR56A4, NSMCE2, CH507-236L23.4, OR56A1, OR11J5P,
MTCO3P31, OR8B4, OR52N4, OR8D2, OR52T1P, OR52E5, RP1-272E8.2, CT45A6, GAGE12C, GAGE12D, OXR1, NNAT, VN1R71P, TMEM207, RP11-467M13.3, OR52N2, CH507-154B10.3, ATP2B3, OR52N1, NPFFR2, OR56A5, COX6C, WASHC5, OLFM5P, OR8B10P,
POP1, ZNF726, SLC10A5, RP11-337C18.4, MTND4P13, MRPL57P7, POLR2K, BST2, SSMEM1, NCAPGP2, ASTN1, MAPK9, KB-1396H2.2, RIDA, RSAD2, RP11-69H14.9, OR8C1P, ZNF560, METTL8P1, LRP12, MKRN4P, GRIK4, CDH10, MX1, MED30,
RIMBP3B, RP11-61G24.1, AL022344.2, PDLIM1P3, OR52U1P, SAMD9, RP11-32A1.2, CMPK2, CT45A5, ATP11C, HTR2A, PCDHB5, ACSM1, OR51B3P, SQLE, UGT1A13P, TRIM35, RP11-424I3.1, OR8B2, NXPE1, OR52E6, AP004289.1, AC004006.2, SCML2P1, MTCO2P31,
CCDC138, IFIT1, CCDC144NL, UBQLNL, CLEC7A, DEFB125, SLC6A10P, OR8G2P, SLITRK2, SPESP1, RGPD4, RIGI, RP5-1121H13.1, USP24P1, DDX53, PHF2P2, AC078899.3, RP11-104C4.2, KRT18P58, TMEM87A, CTD-2022H16.3, ZWILCH, MTREX, RP11-198M15.1, DHRS2,
GOLPH3, AACSP1, OR11J2P, AC136616.1, SLC9A3P2, RP11-497J7.4, ATP8B5P, STK3, RPL30, UBR5, RP11-810K23.6, ADAM6, RP11-728D14.6, TRGV10, SPAG1, TRIM5, OR52L1, CTC-534B23.1, AP004289.2, VPS13B, EMC3-AS1, AP004290.1, AC018442.1, RP11-1360M22.2, RP11-744H18.1,
OR52N5, RP13-238N7.2, ZNF738, AC018738.2, SPINK5, MX2, MORC1, PAICSP7, BTNL2, OR8X1P, TASP1, RP11-747I9.1, DDX60, OR52N3P, RNF139, CCNB3, SUB1, FAM30C, MBNL2, ZNF680, FSTL5, CH507-254M2.5, RP11-846F4.14, RGS22, AC019185.2,
AP001425.14, ZSCAN31, ADAM5, OR52D1, MTCYBP20, IFIH1, RP11-1037D22.1, KLRF2, RP11-1E11.2, SALL4P2, RP11-197B12.1, HERC2P4, LHFPL3, IMPA1, PCDHB2, DNAH8, MYB, UGT1A10, NANOGP9, AC171558.1, MAGEA11, FAM81B, VN1R110P, TUFMP1, DSCR4,
OR4N4, RP11-101E19.7, RP11-294C11.3, TMEM65, RP11-427E4.1, TSPY9, CTD-2262B20.1, CDH12, RASGEF1A, USP9YP31, KIF24, TATDN1, PPP4R3C, CT45A1, PRNT, NOTCH2P1, PHF3, USP9YP33, STAT1, CASP8, PTH2R, RP11-31K23.1, LIMS1, RP11-570J4.1, ARAFP1,
RP11-261B23.2, RGPD2, RPL5P17, RPL7P23, SLC9B1P2, RP11-299H22.3, NXT2, CLPX, FRG2JP, AC103563.2, RP11-294C11.9, NBPF22P, IGHVII-30-1, AP1AR, IGHVII-1-1, RP11-255H23.2, PCDHA10, REXO1L1P, SPATS2L, MTND4LP20, ARHGAP18, IGHV3-33-2, GRIA4, RP11-104C4.6, IFIT3,
BMP6, OR52H1, ZBTB35, CA8, ARHGAP28, YES1, TOP2B, RP11-35D5.4, OR10D3, CENPIP1, MAGEA9B, RP11-270C12.3, GDA, IGHV3-35, SDCBPP2, HERC6, HLA-DRB9, IGHD3OR15-3A, IGHD3OR15-3B, ZNF734P, CTB-16J4.1, ADAM30, RP11-267C16.2, PRAMEF30P, CDY18P,
MAPK6P4, AC103563.3, NDUFA10, OR56A7P, CT45A10, OR5AL1, OR56B2, EIF2S3B, ARMH4, USP9YP36, IGF2BP1, CYP4F32P, CTD-2022H16.1, RP4-738P11.4, IGHD2OR15-2A, IGHD2OR15-2B, PDHA1, OR8F1P, HAUS6P2, CFAP69, TSPY7P, WRN, MTND1P5, IGHVIII-38-1, ERCC8
